MYL5 (Homo sapiens): relations recorded in curated interaction databases

MYL5 interacts with APP (BioGRID) [PMID 21832049]; IKBKG (IntAct/BioGRID) [PMID 20098747]; MTDH (BioGRID) [PMID 22199357]; MYL2 (IntAct/BioGRID) [PMID 28514442, 33961781].